# ALDH6A1

Organism: Homo sapiens
Source: miEAA, miRTarBase mature

microRNAs (52):
hsa-miR-1297 hsa-miR-1304-3p hsa-miR-149-5p hsa-miR-1827 hsa-miR-204-5p hsa-miR-211-5p hsa-miR-214-5p hsa-miR-24-3p hsa-miR-26a-5p hsa-miR-26b-5p hsa-miR-3064-5p hsa-miR-3116 hsa-miR-3126-3p hsa-miR-3159 hsa-miR-320e hsa-miR-3652 hsa-miR-3680-3p hsa-miR-3937 hsa-miR-4282 hsa-miR-4284 hsa-miR-4430 hsa-miR-4446-5p hsa-miR-4465 hsa-miR-4740-3p hsa-miR-4755-5p
hsa-miR-4772-3p hsa-miR-4794 hsa-miR-5001-3p hsa-miR-5006-3p hsa-miR-609 hsa-miR-623 hsa-miR-627-3p hsa-miR-6504-3p hsa-miR-6504-5p hsa-miR-6514-3p hsa-miR-660-3p hsa-miR-661 hsa-miR-664a-5p hsa-miR-6762-5p hsa-miR-6772-5p hsa-miR-6776-5p hsa-miR-6778-3p hsa-miR-6791-3p hsa-miR-6811-3p hsa-miR-6829-3p hsa-miR-6836-3p hsa-miR-6842-3p hsa-miR-6845-5p hsa-miR-6847-3p hsa-miR-6872-3p
hsa-miR-6890-3p hsa-miR-7151-3p
